# Leishmaniasis, Cutaneous

Organism: Homo sapiens
Source: Enrichr library DisGeNET
Set type: genes associated with a disease
Resource: https://www.disgenet.org

Genes (49):
MON2, CCL2, CALM1, NOS2, IL1A, SLC5A1, CXCL10, YY1, NLRP10, IER3, IL2RA, FCN2, IL4, TOLLIP, CLEC4D, PRDX2, IL2, CXCL8, G6PD, FAM20C, H1-0, CALM3, LMLN, HSPA4, COL1A1,
PSMB6, SLC11A1, CD1A, MMP2, FASLG, IL17A, IFNG, TLR2, DLL1, CXCL5, IL6, CALM2, FH, TNF, IL13, IL10, NLRP3, CXCL3, TLR4, IL1B, ABCA3, FAS, IFN1@, TGFB1
